N-acetylneuraminylgalactosylglucosylceramide beta-1,4-N-acetylgalactosaminyltransferase activity
Homo sapiens, Gene Ontology annotations

Catalysis of the reaction: an N-acetyl-alpha-neuraminyl-(2->3)-beta-D-galactosyl derivative + UDP-N-acetyl-alpha-D-galactosamine = an N-acetyl-beta-D-galactosaminyl-(1->4)-[N-acetyl-alpha-neuraminyl-(2->3)]-beta-D-galactosyl derivative + UDP + H+.

Identifier: GO:0047233
Parent terms: is a acetylgalactosaminyltransferase activity
Aspect: molecular function
Evidence codes: EXP inferred from experiment; IEA electronic annotation

Genes annotated directly (1):
- B4GALNT2 (beta-1,4-N-acetyl-galactosaminyltransferase 2 (SID blood group)): enables, EXP PMID:12678917; EXP PMID:35409292; IEA
